# Breast_Speers09_780genes

Organism: Homo sapiens
Source: GeneSigDB
Tissue: Breast
Study organism: Human
Platform: affy_U133A
Source paper: PMID 19808870, ST11

Supplementary table 1- All kinases used in expression profiling

Genes (772):
CDK5RAP1 ALK TSSK1B THNSL1 MAST1 MAP2K1 GALK1 CDC7 PRKAG1 ILK NUAK1 DGKD HIPK3 MOS PIK3CA MAP3K4 TAOK1 CILK1 XYLB PRKRA PIK3CB UHMK1 LTK RIPK3 SEPHS2
PIM2 MINK1 TEC LMTK2 RPRD1A DTYMK AURKC MAP3K2 IP6K2 DAPK3 RPS6KL1 PIK3C2G PIK3R4 NEK2 PRKCZ PTPRR PCK2 AK3 BCR DBF4 PRKCD AKAP7 BUB1B CAMKK2 ITPKB
NEK9 CDKL1 MAPK11 CDKN3 MYO3B DAPK1 KDR AVPR1A BMPR2 LATS1 PFKM NEK4 WEE1 LYN PLK4 MAPK14 MAPK7 EPHA2 TGFBR2 DGKG PFKFB1 GRK3 PDK3 CDK5 BTK
FER PTK2B EPHA5 ABL1 MVD TYRO3 DUSP7 CHEK2 MARK4 CAMK1 SNRK PXK PANK4 IKBKB CD4 DUSP8 CDK5R2 NEK8 PDPK1 UCK1 TAF1L TLR6 PFKFB4 SGK3 CDADC1
IRAK2 BMPR1B CKS2 HASPIN UCK2 AC113191.1 KIT MAP3K19 NUAK2 PFKL DGKI MPP2 RPS6KB1 STK31 CDKN2D DDR2 SPHK1 CDK13 DUSP4 GSK3B TBCK SRMS TNK1 RPS6KB2 HK2
PKN1 IPPK DGKA TSSK6 FGFR4 NME6 MAP4K1 MAP3K10 PAK5 MPP3 DUSP22 GMFG CKMT1A CDC42BPG EEF2K VRK3 ACVR2A DLG1 PRPSAP2 PTK6 TGFBR1 PGK2 PIP5KL1 MAPK13 RYK
AURKB EPHB6 ATM CKS1B PKLR RPS6KA2 AXL RIPK1 DCK EIF2AK4 BRSK2 FGFR3 STK16 ARAF MATK TSKS EPHA6 KALRN MVK HIPK2 MAK ERBB4 CAMK4 BMP2K RPS6KA1
PIK3C2A CIT HK1 PKN2 RIOK1 DUSP10 RAC1 MAPK8IP3 PAK4 GUK1 HUNK SMAD7 ROCK1 CSNK2A2 STK24 FYN MAP3K3 MAP4K3 MTOR MARK2 SIK3 TK2 GSK3A MAP3K6 PDLIM5
EPHA3 ULK4 MAP2K4 ALPK1 PRKACB PRKX RPS6KC1 MASTL DLG4 CDK10 STK17A AK2 ERBB3 CSNK1A1L SHPK PDGFRA GUCY2C MAP3K5 IRS1 PIK3C2B MAP4K5 TESK2 CHKB APPL1 DYRK4
KIF13B JAK3 BMPR1A STK11 RNASEL AC005726.6 AMHR2 PTPRG CDC42SE2 MARCHF4 YWHAQ MET TLR3 FN3K PSKH1 RPS6KA5 MECOM MST1R MAP4K4 IL2 PHKA2 PTK2 CDK12 CNKSR1 TLR1
PIK3R3 DCLK3 STK38L PTPRT PPP1R17 DUSP5 CDKL2 DYRK2 DCLK1 DAPK2 GK MKNK2 CAMK1D DLG2 OXSR1 CDK2 CHUK NEK10 TXK PRKD1 MAPK4 STRADA MAP3K9 PKN3 RP5-862P8.2
NME4 IP6K1 DGKB STK39 LATS2 NPR1 TRIB2 MAPKAPK2 MKNK1 RAPGEF4 PAK1 AKAP1 CMPK1 WHR1 ITPKC CRKL PGK1 MAPKAPK5 SCYL3 CKM PICK1 NTRK2 TYK2 MAP2K6 EPHB2
MAPK6 CDK15 ROCK2 PRPS1L1 DGUOK EIF2AK2 KHK ADCK2 MAPK9 BMX PLK1 ROPN1L PFKFB3 RET STK32B MAP2K3 ULK3 GRK2 NLK DCLK2 GFRA2 FASTK MAST3 HIPK4 TIE1
CDKL5 AC114947.1 AKAP3 MBIP CSNK1E JAK2 MYLK2 PKIB AC013461.1 ERN1 TLR4 AGK STK33 TNK2 PRKCA DUSP2 AKAP11 MAPK1 MOK CAMK2G SQSTM1 MAP3K1 IQCH FRK GMFB
PRKACG PRKCG GRK4 GRK6 MYO3A AKAP6 ITPKA TLK1 STK38 LIMK1 SRPK2 TTN ANKK1 SGK1 AC068353.1 CDK3 SRPK1 PRKCQ MAP4K2 GTF2H1 PMVK EPHA1 CSNK2A1 BUB1 PRKG1
PRKACA CDK18 NME5 AZU1 ACVR1C CSF1R MAPK12 CSNK2B PBK AL109749.1 INSR CSNK1G3 AK8 CCL2 PFKFB2 PANK3 AVPR1B MELK AKT3 FES AK5 CLK3 TRIB3 TSSK4 TRPM7
ACVRL1 PRKAA2 STRADB TRIB1 MAPKAPK3 CDK5RAP3 HIPK1 CDK6 YES1 TLK2 STK4 PTPN5 CDK19 UGP2 WNK4 CINP PITPNM3 PAPSS1 NRBP1 ROR1 MAP3K14 PPP1R3D FLT3 MAP3K11 SOCS1
PHKA1 SKAP1 DYRK3 CAMK1G PIP4K2C PI4KA RBKS PFKP SCYL1 AK1 MAPK3 MAP3K13 TAOK2 VRK1 TTK DMPK DYRK1B FYB1 UCKL1 TJP2 EIF2AK1 IPMK TTBK1 EVI5L SYK
ZAP70 EIF2AK3 FLT1 CDKN2B ABI1 PPP2CB TWF2 TNIK ALPK3 RIOK3 TSSK3 AC008810.1 TRIO NEK11 GRK1 WIF1 NME7 EXOSC10 PI4K2B AK9 NTRK1 YWHAH HK3 MAPK15 CDK9
MAST2 GALK2 LMTK1 ULK1 SPEG PKMYT1 CLK1 BRAF AKAP8 SIK2 BCKDK ITK SPA17 AGTR2 CDKN1C CD7 MAP3K8 MYLK AKAP5 BDKRB2 SRC TAOK3 SRPK3 COQ8B ANGPT4
IKBKE GRK7 EDN2 COASY MAP3K12 RP2 CSNK1G1 CD3E TEX14 PHKG1 STK3 EPHB3 TRAT1 NME1 ACVR2B PAK2 EPHB1 TWF1 PRKY TK1 GAP43 PRKDC PRPS2 LCK NPR2
RPS6KA6 PRKCB CLK2 SMG1 MARK3 DGKQ PRKD3 ADCK1 ILKAP NADK MARK1 PASK HCK CCL4 PRKAR2B CLK4 CDK7 FGFR2 TKFC CAMKV MPZL1 TPD52L3 IP6K3 PPP4C NEK3
CHKA NEK7 AKAP4 GNE LAMTOR3 MAPK8 CAMK2A PRKCI ADRA1B CDC42BPA PAG1 CSK MALT1 ELP1 ITPK1 STK10 SIK1 CDC42BPB PIP4K2B PRKD2 CDKN2C MAGI3 TP53RK EPHA4 EPHA7
STK17B CAMK2D ACAD10 ALPK2 RAPGEF3 AKAP13 TTBK2 SHC1 ERBB2 PDK4 GUCY2D SGK2 AC093158.1 CAMKK1 BRDT GAK NRBP2 GRK5 PRKCH VRK2 PIK3CG PRPS1 RIPK2 BLK IRAK1
STK25 CERT1 CDKL3 CDK16 CDK11A CKB PRKG2 CDK14 STYK1 ETNK1 EPHB4 MAPK10 MUSK PRKAG3 PACSIN1 TSSK2 MRC2 MAP3K7 CSNK1G2 PRPSAP1 PKIA MAPK8IP2 CDK5R1 FGFR1 PIM1
LIMK2 NME8 TNFRSF10A RIPK4 RASGRF2 RAF1 PRKCE KSR2 DYRK1A WNK3 JAK1 PCK1 GCK NEK1 PTPRJ PANK1 PINK1 PI4KB NTRK3 WNK1 AK7 DNAJC3 PPP2CA TPK1 TBK1
ALDH18A1 MPP1 SOCS5 SLK SEPHS1 STK36 CXCL10 SPHK2 DUSP6 AKT1 AKT2 CKMT2 PRKCSH DGKE MAP2K7 CDK17 STK32C CASK SCYL2 FN3KRP FXN CDK4 PRKAR2A MAPK8IP1 PAK3
STKLD1 PSKH2 CHRM1 STK32A NME3 PRP4K TAF1 ADRB2 FGR ADCK5 PLK2 FCSK RFK LMTK3 AAK1 RPS6KA3 FLT4 GK2 ULK2 HSPB8 MLKL PPP1R1B BRD2 ADRA1A CDK20
DUSP1 CDKN1A PDIK1L CARD14 DDR1 CERK PIP4K2A NEK6 LCP2 AURKA PTK7 GUCY2F PAPSS2 AK4 IGF1R ROR2 DLG3 NRG3 RPS6KA4 PRKAR1A PNKP PDGFRB CARD10 STK40 STK35
MAP2K2 MAP2K5 MERTK PIK3R2 ADK CSNK1A1 BLNK TEK PKM BRSK1 NME2 CHEK1 DOK1 NAGK PHKG2 CSNK1D TESK1 ITGB1BP1 COPB2 PAK6 PDK1 CAMK2B ADAM9 INSRR ACVR1
WNK2 ABL2 NBEA PI4K2A CDK1 ACVR1B TRIM27 LRRK1 MYLK3 EGFR PDK2 CDKN1B DGKZ EPHA8 ROS1 ETNK2 PIP5K1A CDK8 TRPM6 IRAK3 PDXK ATR
